Dock4
Mus musculus, miEAA, miRTarBase mature

microRNAs (2):
- mmu-miR-26a-5p
- mmu-miR-19b-3p
